Organism: Homo sapiens
Source: DSigDB
Evidence: PubChem bioassay activity

Targets (1):
- NFE2L2 (NFE2 like bZIP transcription factor 2): Ratio Potency (uM) 4.216 uM

Compound: Bromosulfophthalein
